autosomal dominant intellectual developmental disorder 52
Xenopus tropicalis, Alliance of Genome Resources disease annotations

An autosomal dominant intellectual developmental disorder that has material basis in heterozygous mutation in the ASH1L gene on chromosome 1q22.

Identifier: DOID:0080231
Synonyms: ASH1L-RELATED CONDITION; ASH1L-RELATED DISORDER; ASH1L-RELATED NEURODEVELOPMENTAL DISORDERS; autosomal dominant mental retardation 52; INTELLECTUAL DISABILITY, AUTOSOMAL DOMINANT 52; MRD52
Parent terms: is a autosomal dominant intellectual developmental disorder
Evidence codes: IEA electronic annotation

Associated genes (1):
- ash1l (ash1 (absent, small, or homeotic)-like): implicated via orthology, IEA based on ASH1L (Hsa)
